GO term: protein-membrane adaptor activity
Species: Canis lupus familiaris
Database: Gene Ontology annotations
Description: The binding activity of a molecule that brings together a protein or a protein complex with a membrane, either via membrane lipid binding or by interacting with a membrane protein, to establish or maintain the localization of the protein, protein complex or organelle.
Identifier: GO:0043495
Synonyms: protein membrane adaptor; protein membrane adaptor activity
Parent terms: is a protein-macromolecule adaptor activity
Child terms with annotated genes: cytoskeletal protein-membrane anchor activity (7); cytoskeleton-nuclear membrane anchor activity (6)
Aspect: molecular function
Evidence codes: IBA biological aspect of ancestor; IEA electronic annotation; ISS sequence or structural similarity

Genes annotated directly (1):
- MYH9 (myosin heavy chain 9): enables, IEA; ISS

Genes annotated directly: enables, IBA; IEA (15):
AKAP10, ALG14, ATG14, ATG2A, ATG2B, GET1, NHERF1, NHERF4, PDZK1, PPP1R9B, SPAG4, SUN1, SUN2, SUN3, SUN5

Genes annotated directly: enables, IEA (14):
- AIFM1 (apoptosis inducing factor mitochondria associated 1)
- ATG16L1 (autophagy related 16 like 1)
- CIB1 (calcium and integrin binding 1)
- GPR179 (G protein-coupled receptor 179)
- HRAS (HRas proto-oncogene, GTPase)
- NHERF2 (NHERF family PDZ scaffold protein 2)
- NUP153 (nucleoporin 153)
- PALM (paralemmin)
- PAQR3 (progestin and adipoQ receptor family member 3)
- RAPSN (receptor associated protein of the synapse)
- RRAGA (Ras related GTP binding A)
- RRAGC (Ras related GTP binding C)
- SLC9D1 (solute carrier family 9 member D1)
- UQCC4 (ubiquinol-cytochrome c reductase complex assembly factor 4)

Genes annotated directly: enables, IBA (11):
- ACBD3 (acyl-CoA binding domain containing 3)
- AMER1 (APC membrane recruitment protein 1)
- AMER2 (APC membrane recruitment protein 2)
- AMER3 (APC membrane recruitment protein 3)
- SAMD14 (sterile alpha motif domain containing 14)
- SEC16A (SEC16 homolog A, endoplasmic reticulum export factor)
- SEC16B (SEC16 homolog B, endoplasmic reticulum export factor)
- TP53INP1 (tumor protein p53 inducible nuclear protein 1)
- TP53INP2 (tumor protein p53 inducible nuclear protein 2)
- VAPB (VAMP associated protein B and C)
- VPS8 (VPS8 subunit of CORVET complex)

Further genes annotated to more specific terms (10):
- A0A8I3NQY1
- A0A8I3S0P8
- ACTR1A (actin related protein 1A)
- ACTR1B (actin related protein 1B)
- AKAP6 (A-kinase anchoring protein 6)
- HIP1 (huntingtin interacting protein 1)
- HIP1R (huntingtin interacting protein 1 related)
- SYNE1 (spectrin repeat containing nuclear envelope protein 1)
- SYNE2 (spectrin repeat containing nuclear envelope protein 2)
- SYNE3 (spectrin repeat containing nuclear envelope family member 3)
